Organism: Xenopus tropicalis
Source: Gene Ontology annotations
Aspect: molecular function
Evidence codes: IEA electronic annotation

Genes annotated directly (2):
- cdk5rap1 (CDK5 regulatory subunit associated protein 1): enables, IEA
- cdkal1 (CDK5 regulatory subunit associated protein 1-like 1): enables, IEA

GO term: methylthiotransferase activity
Catalysis of the addition of a methylthioether group (-SCH3) to a nucleic acid or protein acceptor.
Identifier: GO:0035596
Synonyms: MTTase
Parent terms: is a alkylthioltransferase activity
Child terms with annotated genes: tRNA-2-methylthio-N(6)-dimethylallyladenosine(37) synthase activity (1); tRNA (N(6)-L-threonylcarbamoyladenosine(37)-C(2))-methylthiotransferase activity (1)
